Organism: Homo sapiens
Source: Enrichr library Jensen COMPARTMENTS
Set type: proteins located in a subcellular compartment
Resource: http://compartments.jensenlab.org/

Genes (35):
AAAS, AHCTF1, CDC34, CRYZ, EIF4E, GLE1, IDS, LBR, LEMD3, LMNB1, NDC1, NUP107, NUP153, NUP155, NUP160, NUP205, NUP210, NUP35, NUP37, NUP93, OBSL1, ODC1, PCM1, PRM2, REEP5,
SEC61A1, SEC63, SEH1L, SEPTIN12, SEPTIN6, SFI1, SH2D3A, SPAG4, TPR, WRN

Gene list: Nuclear pore transmembrane ring
